mmu-miR-1933-3p
Mus musculus, DIANA-TarBase v9

Targets supported by HITS-CLIP (4):
Rnf167, Pip4p2, Nr6a1, Ppan
